# ES5

Organism: Homo sapiens
Source: Harmonizome dataset GDSC Cell Line Gene Expression Profiles
Set type: cell line
Association: gene-cell line associations by differential expression of gene across cell lines
Measurement: gene expression by microarray

High expression (202):
APOL5 KHDC4 GPR20 CLCA1 PLAG1 ZCCHC4 HAP1 FOXC2 UTS2 PDHA1 NELL2 USP21 PHKA2 XPO1 FH RAD54B ANKRD46 CHCHD7 GOLGA8A MED23 ADARB2 KCNA10 SH3GL3 BTN2A1 PCDH17
KMO HOXB13 CDC40 UBXN8 USP33 HCG4B CACNA1I ORC4 CLSTN2 INTS3 MLN CRYZL1 DOP1A MED9 COPS4 XPO7 SMARCC1 ALX3 FUBP1 USO1 JRK HOXD13 ZNF223 TGS1 ZFR2
WASF1 SOX17 NKX2-2 ZNF112 ANP32E VENTXP1 CACYBP TTTY15 ATP1B2 ODF1 ACTR3B GJA5 TSC1 MEIS1 AMBN UBE2V2 PEX19 MPI PTGER3 RBMXL2 CCK HIPK1 GOLGA8B POGZ KHDRBS3
STON1 HOXD11 NKX6-1 PRUNE1 CKS1B MYOM2 LANCL1 ERC2 USP24 TOMM20 R3HDM2 MN1 ALG6 OTUD3 TTC4 MFAP1 WARS2 LRRC40 TULP2 HIF3A WDR47 AMPD1 HOXD12 TRAPPC2 PRND
ZNF208 CITED2 APOH YEATS2 FIG4 PPP1R1A ANGPT4 CDK20 TNKS KDSR PEX2 TUT4 ASAP1 E2F5 CYRIA FZD1 HIBCH GSTM2 DPYSL2 CRIPT TIA1 CAPN6 KIAA1614 TG ZNF516
LOC644450 PPOX KMT2D ZNF835 CABP1 WDR33 NCKAP1L RSBN1 NRDC TRMT9B GLMN PRY GLP1R PLCXD1 DCP1A NKX3-2 PRDM10 KIT KCNAB3 ZNF460 ACTL7A SCML2 SCAPER DUSP21 PPIH
DHX57 SLC24A3 TBC1D31 PRRC2C ODAD2 KATNA1 RBBP7 XRCC5 C5AR2 ARMC1 TLR5 DYNC2LI1 NRN1 IFNA2 CSAD BCAS2 EIF4A2 FBXL4 PUM1 MGST3 H2AC14 ALOX15 CUL5 GON4L FZD3
KLHL23 SECISBP2 GABRA5 PCDH11Y CUL7 SEMA6C SPICE1 UBR5 PCDHB1 SNUPN KCNC3 DDHD2 LTA4H THAP3 RXYLT1 PDYN RUNX2 GALR3 TFAP2B FANCE CDK3 OLA1 YY2 ZZZ3 TMEM45A
TBX4 SLC26A10P

Low expression (149):
GSTK1, TOR3A, NDST1, TMEM127, LRP10, TLE1, ENDOD1, CDC42EP3, SLC67A1, TXLNA, HPS6, SPAG1, ASTE1, REPIN1, CCDC25, BMAL1, NME6, XPNPEP1, ATIC, ATP5MF, NHERF1, SPG11, SSH3, SIRAL2, CKLF,
RAD23B, TNKS2, PRSS12, ZNF410, IRAK1, GPI, WDR45, ANXA7, THBS1, CHMP4A, ADAT1, CLTB, FAM3A, IRF2, ETV6, WIPI1, PPM1A, PEX16, OSTF1, PHLDA2, RPS6KA4, PGPEP1, TAF10, BAX, MARCHF2,
PHKG2, TALDO1, TBC1D12, NEK9, CALM1, WARS1, ACOT9, DNAJB12, STIM1, ARF6, PICK1, DCT, PTPRCAP, MGAT1, FOSL2, MRPS34, MIA2, AGFG2, TMEM184C, TMED1, UBE2D1, STK10, PDLIM5, IRF1, NT5C2,
TM9SF1, UBTD1, H2AJ, EPAS1, GFER, UBL4A, MAP3K14, TSPAN5, ISOC2, PSME2, AP1B1, TMX1, TARS1, ECI1, NDE1, B4GALT6, CHKA, NLRX1, ZC3HAV1, SLC25A13, PNPO, ADAM21, CARS1, ASCC2, GAREM1,
PCNX1, SLC7A5, VGF, MSX2, PSMD5, PCSK7, MAPK9, ARR3, NABP2, VWA1, N4BP2L2-IT2, ZNF557, MLH3, ARL4A, GYG2, INPP1, SAMHD1, XBP1, ABCD1, TRIP11, MRPL52, TMEM9B, NRIP1, FLT3LG, RGS20,
CHRNE, TACR1, PYGB, MON1B, NUP210, DOK5, ICAM3, DAP, FGF18, ARL15, PIPOX, IMPACT, YIF1A, STARD5, PPP1R14B, ART1, FAIM, KPNA1, ARSA, CNTFR, LAMP1, BOLA1, TM4SF5, TOLLIP
